Organism: Macaca mulatta
Source: Gene Ontology annotations
Aspect: molecular function
Evidence codes: IBA biological aspect of ancestor; IEA electronic annotation

Genes annotated directly (5):
- SLC1A1 (solute carrier family 1 member 1): enables, IEA; IBA
- SLC1A6 (solute carrier family 1 member 6): enables, IBA; IEA
- SLC1A2 (solute carrier family 1 member 2): enables, IEA; IBA
- SLC1A7 (solute carrier family 1 member 7): enables, IBA; IEA
- SLC1A3 (solute carrier family 1 member 3): enables, IBA; IEA

GO term: glutamate:sodium symporter activity
Enables the transfer of a solute or solutes from one side of a membrane to the other according to the reaction: glutamate(out) + Na+(out) = glutamate(in) + Na+(in).
Identifier: GO:0015501
Synonyms: sodium/excitatory glutamate symporter activity
Parent terms: is a amino acid:sodium symporter activity; is a sodium:dicarboxylate symporter activity
Child terms with annotated genes: high-affinity L-glutamate transmembrane transporter activity (3)
